regulation of the force of skeletal muscle contraction
Macaca mulatta, Gene Ontology annotations

Any process that modulates the frequency, rate or extent of the force of skeletal muscle contraction. The force of skeletal muscle contraction is produced by acto-myosin interaction processes through the formation of cross bridges.

Identifier: GO:0014728
Parent terms: is a regulation of skeletal muscle contraction by chemo-mechanical energy conversion
Aspect: biological process
Evidence codes: IBA biological aspect of ancestor; IEA electronic annotation

Genes annotated directly (3):
- ACTN3 (actinin alpha 3): involved in, IEA
- KBTBD13 (kelch repeat and BTB domain containing 13): involved in, IBA
- MYH6 (myosin heavy chain 6): involved in, IEA
